12086872-Table12g
Homo sapiens, Harmonizome dataset GeneSigDB Published Gene Signatures

Study: PMID:12086872
Link: http://genesigdb.org/genesigdb/signaturedetail.jsp?signatureId=12086872-Table12g
Set type: PubMedID
Association: gene-PubMedID associations by PubMedID of publication reporting gene signature
Measurement: association by data aggregation

Genes (101):
- ACTN1 (actinin alpha 1)
- ADIPOR2 (adiponectin receptor 2)
- AMD1 (adenosylmethionine decarboxylase 1)
- AP1B1 (adaptor related protein complex 1 subunit beta 1)
- ARHGAP25 (Rho GTPase activating protein 25)
- ATF2 (activating transcription factor 2)
- ATXN2L (ataxin 2 like)
- B4GALT1 (beta-1,4-galactosyltransferase 1)
- BLCAP (BLCAP apoptosis inducing factor)
- BTF3P11 (basic transcription factor 3 pseudogene 11)
- CALM3 (calmodulin 3)
- CASP1 (caspase 1)
- CBFA2T3 (CBFA2/RUNX1 partner transcriptional co-repressor 3)
- CBX3 (chromobox 3)
- CCDC28A (coiled-coil domain containing 28A)
- CCDC69 (coiled-coil domain containing 69)
- CCZ1B (CCZ1B vacuolar protein trafficking and biogenesis associated)
- CD164 (CD164 molecule)
- CD52 (CD52 molecule)
- CDK2AP2 (cyclin dependent kinase 2 associated protein 2)
- CDK9 (cyclin dependent kinase 9)
- CHN2 (chimerin 2)
- CLEC2B (C-type lectin domain family 2 member B)
- CLSTN1 (calsyntenin 1)
- CYTH1 (cytohesin 1)
- DARS1 (aspartyl-tRNA synthetase 1)
- DBN1 (drebrin 1)
- DDIT4 (DNA damage inducible transcript 4)
- DRAP1 (DR1 associated protein 1)
- ECM1 (extracellular matrix protein 1)
- EIF2S1 (eukaryotic translation initiation factor 2 subunit alpha)
- EPRS1 (glutamyl-prolyl-tRNA synthetase 1)
- FADS3 (fatty acid desaturase 3)
- FCHSD2 (FCH and double SH3 domains 2)
- FRMD4B (FERM domain containing 4B)
- GLUD2 (glutamate dehydrogenase 2)
- GPR18 (G protein-coupled receptor 18)
- GRAMD4 (GRAM domain containing 4)
- HLA-DMA (major histocompatibility complex, class II, DM alpha)
- HLA-DMB (major histocompatibility complex, class II, DM beta)
- HLA-DPB1 (major histocompatibility complex, class II, DP beta 1)
- HLA-DQB1 (major histocompatibility complex, class II, DQ beta 1)
- IDI1 (isopentenyl-diphosphate delta isomerase 1)
- IQGAP2 (IQ motif containing GTPase activating protein 2)
- IQSEC1 (IQ motif and Sec7 domain ArfGEF 1)
- IRF4 (interferon regulatory factor 4)
- ISG20 (interferon stimulated exonuclease gene 20)
- ITGA4 (integrin subunit alpha 4)
- ITPR1 (inositol 1,4,5-trisphosphate receptor type 1)
- JAK1 (Janus kinase 1)
- JARID2 (jumonji and AT-rich interaction domain containing 2)
- KARS1 (lysyl-tRNA synthetase 1)
- KAT6A (lysine acetyltransferase 6A)
- LAMP1 (lysosome associated membrane protein 1)
- LGR5 (leucine rich repeat containing G protein-coupled receptor 5)
- LTB (lymphotoxin beta)
- MDK (midkine)
- MYC (MYC proto-oncogene, bHLH transcription factor)
- NBEAL2 (neurobeachin like 2)
- NFE2L2 (NFE2 like bZIP transcription factor 2)
- NUP210 (nucleoporin 210)
- PCLO (piccolo presynaptic cytomatrix protein)
- PDLIM1 (PDZ and LIM domain 1)
- PHIP (PHIP subunit of CUL4-Ring ligase complex)
- PIKFYVE (phosphoinositide kinase, FYVE-type zinc finger containing)
- PLP2 (proteolipid protein 2)
- PNRC1 (proline rich nuclear receptor coactivator 1)
- POU2AF1 (POU class 2 homeobox associating factor 1)
- PPP1CA (protein phosphatase 1 catalytic subunit alpha)
- PRKCB (protein kinase C beta)
- PRKDC (protein kinase, DNA-activated, catalytic subunit)
- PSME2 (proteasome activator subunit 2)
- PTP4A3 (protein tyrosine phosphatase 4A3)
- PTPN2 (protein tyrosine phosphatase non-receptor type 2)
- RBBP8 (RB binding protein 8, endonuclease)
- RERE (arginine-glutamic acid dipeptide repeats)
- RPS6KA1 (ribosomal protein S6 kinase A1)
- RUNX1 (RUNX family transcription factor 1)
- S100A13 (S100 calcium binding protein A13)
- SCARB1 (scavenger receptor class B member 1)
- SDHD (succinate dehydrogenase complex subunit D)
- SERPINF1 (serpin family F member 1)
- SH3BP5 (SH3 domain binding protein 5)
- SMAD1 (SMAD family member 1)
- SMARCA2 (SWI/SNF related BAF chromatin remodeling complex subunit ATPase 2)
- SORD (sorbitol dehydrogenase)
- SPCS2 (signal peptidase complex subunit 2)
- SPOCK2 (SPARC (osteonectin), cwcv and kazal like domains proteoglycan 2)
- SPTA1 (spectrin alpha, erythrocytic 1)
- STARD7 (StAR related lipid transfer domain containing 7)
- TAPBPL (TAP binding protein like)
- TCFL5 (transcription factor like 5)
- TERF2 (telomeric repeat binding factor 2)
- TMED10 (transmembrane p24 trafficking protein 10)
- TOMM7 (translocase of outer mitochondrial membrane 7)
- TSPYL5 (TSPY like 5)
- UBL3 (ubiquitin like 3)
- USP9X (ubiquitin specific peptidase 9 X-linked)
- VAV1 (vav guanine nucleotide exchange factor 1)
- WASF1 (WASP family member 1)
- WBP1L (WW domain binding protein 1 like)
